positive regulation of DNA binding (GO:0043388)
Drosophila melanogaster, FlyEnrichr library GO Biological Process GeneRIF Predicted zscore

Set type: genes predicted for the term from their co-expression with genes already linked to it

Genes (9):
- Ada3 (transcriptional Adaptor 3)
- CtBP (C-terminal Binding Protein)
- dlp (dally-like)
- fz (frizzled)
- shg (shotgun)
- tgo (tango)
- Utx (Utx histone demethylase)
- wls (wntless)
- Wnt5 (Wnt oncogene analog 5)
